Organism: Bos taurus
Source: Gene Ontology annotations
Aspect: biological process
Evidence codes: IEA electronic annotation; ISA sequence alignment

Genes annotated directly (3):
- FKBP1A (FKBP prolyl isomerase 1A): involved in, ISA PMID:11341768
- RYR1 (ryanodine receptor 1): involved in, IEA
- RYR2 (ryanodine receptor 2): involved in, IEA

Further genes annotated to more specific terms (1):
- LOC783879 (glutathione S-transferase mu 1)

GO term: response to caffeine
Any process that results in a change in state or activity of a cell or an organism (in terms of movement, secretion, enzyme production, gene expression, etc.) as a result of a caffeine stimulus. Caffeine is an alkaloid found in numerous plant species, where it acts as a natural pesticide that paralyzes and kills certain insects feeding upon them.
Identifier: GO:0031000
Parent terms: is a response to purine-containing compound; is a response to alkaloid
Child terms with annotated genes: cellular response to caffeine (3)
